# multivesicular body membrane

Organism: Xenopus tropicalis
Source: Gene Ontology annotations
Aspect: cellular component
Evidence codes: IEA electronic annotation; ISS sequence or structural similarity

The lipid bilayer surrounding a multivesicular body.

Genes annotated directly (1):
- abcb6 (ATP binding cassette subfamily B member 6 (LAN blood group)): located in, ISS; IEA

Genes annotated directly: located in, IEA (5):
atp13a2, hgs, laptm4b, nsg1, sorl1

Identifier: GO:0032585
Synonyms: multivesicular endosome membrane; MVB membrane; MVE membrane
Parent terms: is a late endosome membrane; part of multivesicular body
